# medium-chain fatty acid-CoA ligase activity

Organism: Xenopus tropicalis
Source: Gene Ontology annotations
Aspect: molecular function
Evidence codes: IBA biological aspect of ancestor; IEA electronic annotation

Catalysis of the reaction: a medium-chain fatty acid + ATP + CoA = a medium-chain fatty acyl-CoA + AMP + diphosphate. A medium-chain fatty acid has an aliphatic tail containing 6 to 12 carbons.

Genes annotated directly (3):
- acsm3 (acyl-CoA synthetase medium chain family member 3): enables, IEA
- acsf3 (acyl-CoA synthetase family member 3): enables, IBA
- acsf2 (acyl-CoA synthetase family member 2): enables, IEA; IBA

Identifier: GO:0031956
Synonyms: medium-chain fatty-acid-CoA ligase activity; medium-chain-fatty-acid-CoA ligase activity
Parent terms: is a fatty acid-CoA ligase activity
